Organism: Mus musculus
Source: miEAA, miRTarBase mature

microRNAs (16):
- mmu-let-7e-5p
- mmu-miR-98-5p
- mmu-let-7c-5p
- mmu-let-7g-5p
- mmu-miR-671-5p
- mmu-let-7i-5p
- mmu-let-7a-5p
- mmu-miR-665-3p
- mmu-let-7f-5p
- mmu-miR-139-5p
- mmu-let-7d-5p
- mmu-miR-3082-5p
- mmu-let-7b-5p
- mmu-miR-5135
- mmu-miR-3105-5p
- mmu-miR-1961

microRNA set: Nup214
